Organism: Homo sapiens
Source: ChEA3 tissue library, retina
Content: genes co-expressed with the factor in samples of this tissue

Co-expressed genes (299):
SPAG17 CCNA1 RP11-551L14.8 NPY5R E2F5 ENKUR FOXI3 ELOCP21 CTD-2151A2.2 RP11-159H10.1 EQTN AC130360.7 AC130360.8 SCN11A RNF175 CLEC4F RP11-341A11.3 NEK3 PLEKHA1 LGR5 S1PR3 RP11-213G2.5 PLEKHG1 TEX26 CEP41
TEKT2 NDST4 SORCS3 GLYATL1P2 TAFA2 BCL7A SRSF12 OR2L1P TRBV19 SAPCD1 SMAD9 SMAD1 RP11-524C21.1 PPIEL P2RY12 TRIM45 HMGB3P16 OR2L9P CR769776.3 SKIDA1 PRDM6 PRSS42P OR2X1P RP11-488L18.6 ATP6V1B1
RFPL4AP5 RP11-142C4.4 PLEKHA8 KCNMB4 PTF1A NHLRC3 FGF19 CTD-2517O10.5 TECTA GLYATL1B CFAP206 WBP11P1 RP11-50B3.1 GREB1 RP11-399F4.1 CAVIN4 SCHIP1 CPB2 TOX RP11-846F4.10 TRIM24 PURG RP11-159H10.4 HEY1 RP11-462B18.3
MMRN1 CFAP100 GALNT8 FAM90A2P TRIM71 CCDC158 NEUROG2 RP11-329N22.2 NAALAD2 CCDC73 AF213884.1 MTRF1 CNTN5 NASP LEF1 PABPC1P7 MSH4 PLEKHG4B CTC-493P15.2 NKX6-1 ATOH7 MAPK15 MBL2 RP11-335M9.1 SPSB4
RP11-420H19.1 GLI1 SLC2A3P2 RUNDC3B NHLH1 CD207 C1orf52 HLA-S DEUP1 PDE7A BTNL2 TFDP2 STOX2 OR2L8 RP11-359P18.2 RP11-93K22.7 C8orf44 FOXN4 RP11-562I5.1 CTD-2195M15.1 MSANTD3-TMEFF1 NSUN6 PRSS45P RP11-599J14.2 TMEM169
JAKMIP2 OR9K1P CEP78 FUT9 DRAXIN ADGRL2 LRRC10B POU3F1 ADAM1A RP11-472F14.4 SCUBE3 KCTD10P1 SLC38A4 RP11-553K23.2 NUP210P3 PPIP5K2 PTMA SESTD1 TENM3 AC005752.10 LDLRAD3 ST8SIA4 CXCR4 CTSLP2 RP11-974F13.1
SLC10A7 RP3-382I10.7 RPS19P6 KBTBD12 ARL2BPP5 TPTE2P5 ZNF732 RBM48 PHB1P7 NRARP AC068134.10 ZNF605 RP5-1155K23.4 SEC61A2 CUX2 TTPA AC005154.8 KLF7 LYG1 MED28 PTPRQ LRRTM3 RP11-537E18.1 TAS2R6P RNF10P1
IRS4 CNIH2 CNTN3 CCDC112 FLVCR1 FAM117B GAL3ST4 RP11-203L2.3 RP11-70K10.2 LDHAL6A PROKR1 LGR6 TTC23L RP11-248C1.3 FTH1P6 SCTR BHMT RP11-449J3.3 ZC3H13 ZBTB10 CEP135 ZNF195 RSPH9 TAS2R10 FGFBP3
EIF3EP1 IMMP1L RP11-478C6.6 OR9K2 FZD5 OTUD3 SLC4A8 RP11-667M19.9 ZNF789 FREM3 PRSS50 CNR1 CYP2R1 MASP2 PLXNC1 SLIT2 KDM2B CCDC182 GPC2 MACROH2A2 PDZK1 CTB-164L20.1 RP5-966M1.7 SIMC1 CCDC34
AL138706.1 DEFB109A CTNNA3 AGPAT4 BCL11A CDC14A CPAP FGF9 DEFB108B CTC-278L1.1 RTKN2 ENPP7P2 HMGCR CEP162 RP11-488L18.4 NIPSNAP3B OR2L6P ARHGAP21 CDC7 ZNF660 DCLRE1CP1 CTC-563A5.4 NKAIN1 SERTM2 HSPD1P14
COL2A1 RP3-465N24.5 C12orf56 SFRP2 SH2D3C RP3-344J20.3 TPTE2P1 DEFT1P2 CCNJ FNBP1L BOLA2P3 SENP7 CR848007.2 ZKSCAN7 RP11-263K4.1 ZFTA RP11-488L18.3 HSD17B7P2 ZNF273 CRIP3 GXYLT1 RP11-798K23.5 CTAGE7P COL9A1 C2orf68
ZNF391 MTCO1P17 NKTR ZNF117 MTMR9LP L1TD1 CPA1 PAX6 FAM76B UCP3 TAC1 ZBTB39 RP11-22B23.2 FOXP2 RHOT1P3 RSRP1 PIK3R3 SOHLH2 DNAH10OS MAPK8 ZNF670 MRPS31P5 NAA16 RP11-232D9.4

Transcription factor: VAX1 (ventral anterior homeobox 1)
